GO term: micturition
Species: Macaca mulatta
Database: Gene Ontology annotations
Description: The regulation of body fluids process in which parasympathetic nerves stimulate the bladder wall muscle to contract and expel urine from the body.
Identifier: GO:0060073
Synonyms: urination; urine voiding
Parent terms: is a renal system process; is a excretion
Child terms with annotated genes: smooth muscle contraction involved in micturition (1); synaptic transmission involved in micturition (2)
Aspect: biological process
Evidence codes: IEA electronic annotation

Genes annotated directly (2):
- KCNMA1 (potassium calcium-activated channel subfamily M alpha 1): involved in, IEA
- SCN11A (sodium voltage-gated channel alpha subunit 11): involved in, IEA

Further genes annotated to more specific terms (2):
- CHRNA3 (cholinergic receptor nicotinic alpha 3 subunit)
- CHRNB4 (cholinergic receptor nicotinic beta 4 subunit)
